Proteins Involved in Hypertrophic Cardiomyopathy
Homo sapiens, Enrichr library Elsevier Pathway Collection

Set type: genes taking part in a curated pathway
Resource: http://www.transgene.ru/disease-pathways/

Genes (65):
CAV3, PLN, ATP2A2, MAPK14, GNAQ, FGF2, COX15, MYH7, PRKAG2, AKT1, TTN, MYL3, ACE, MYL2, MAPK3, TPM2, MAPK1, TNNC1, MYOZ2, ACTC1, ACTA2, IGF1, MYBPC3, TNNI3, AGT,
MAPK8, MYH6, NFATC1, TPM1, FOS, EGF, FXN, ANKRD1, HRAS, EDN1, MT-TI, ADRB2, TGFB1, JUN, AGTR1, SCO2, RAF1, FOSB, IL6, CSRP3, OBSCN, NPPB, MEF2A, MTOR, EGFR,
GATA4, MYBPC2, MRPS22, GSK3B, ACTN2, MYC, VCL, RYR2, FOXO1, GATA6, TNNT2, TNF, KCNQ1, HBEGF, SRF
